Organism: Mus musculus
Source: DoRothEA, low-confidence levels D and E
Confidence scale: A (highest, curated) to E (lowest, predicted from motifs or co-expression)

Confidence E, positive mode of regulation (552):
4933402J07Rik, A1cf, Abca5, Abca8b, Acin1, Acss3, Actr3b, Adamts19, Adgb, Adgrb3, Adgrv1, Adra2c, Aff3, Agap1, Ak5, Akap9, Alpk2, Angpt1, Ank2, Ankrd28, Ankrd55, Apc, Ar, Arap3, Arhgap29,
Arhgap32, Arhgef1, Arid2, Arih2, Arl4d, Asap3, Atp2b2, Atp5f1b, Atp5pd, Atp6v0a1, Atrnl1, Atxn2l, Bbs12, BC055324, Bdnf, Bend4, Bhlhe22, Bltp1, Bmp3, Bnip1, Bptf, Brinp2, Btbd3, C1qtnf7, C9orf72,
Cacna1c, Cacng7, Cadm2, Camk2g, Capn11, Caprin2, Cc2d2a, Ccdc120, Ccdc134, Ccdc149, Ccdc190, Ccdc39, Ccdc59, Ccna2, Ccnh, Ccr6, Ccser1, Cct8l1, Cdc16, Cdo1, Cdrt4, Cdyl, Cenpm, Cenps, Cep128,
Cep350, Cep76, Chd8, Ciapin1, Cib4, Clcn4, Clock, Cmc4, Cnnm1, Cnrip1, Cntn4, Cntrl, Col11a1, Col11a2, Col14a1, Col28a1, Colgalt2, Commd1, Commd1b, Cops7b, Cpne4, Crtac1, Crtc2, Ctnna3, Cul1,
Cyp19a1, Cyp4f14, Cyp4f15, Cyp4f40, Dact2, Dbr1, Dcaf15, Ddx24, Ddx42, Depdc5, Dhx34, Dhx35, Dlg2, Dnaaf5, Dnah9, Dner, Dnhd1, Dock9, Dok4, Dxo, Dyrk1a, Eea1, Efcab3, Efna5, Egflam,
Ehmt2, Eid3, Eif2ak2, Eif3f, Elovl3, Emb, Eme1, Endou, Enox1, Enpp1, Epg5, Epha3, Ephb1, Ephx2, Ercc4, Etv4, Eya1, Fam171a2, Fam178b, Fap, Fbxw13, Fbxw14, Fbxw15, Fbxw16, Fbxw18,
Fbxw19, Fbxw20, Fbxw21, Fbxw22, Fbxw24, Fbxw25, Fbxw26, Fbxw27, Fbxw28, Fcgr4, Fgf12, Fign, Fkbp1a, Frmd4a, Gapvd1, Gbp2, Gbp2b, Gdpd1, Gfm1, Gfra1, Gimap7, Glis1, Gnb5, Gng12, Gng2,
Golga4, Gpc6, Gpd2, Gpm6a, Gpr12, Gpr161, Grb10, Greb1l, Gria1, Gria4, Grm4, Gtf3a, Gxylt1, Habp4, Hadh, Hectd4, Hk2, Hmgcll1, Hoxd3, Hsdl2, Hsp90aa1, Iapp, Ifi204, Ifi205, Ifi211,
Ifna1, Ifna11, Ifna12, Ifna13, Ifna14, Ifna15, Ifna16, Ifna2, Ifna4, Ifna5, Ifna6, Ifna7, Ifna9, Ifnab, Igdcc4, Ikzf1, Il17a, Il18r1, Il1rl1, Il5ra, Inpp5d, Ints13, Ints3, Ipo11, Iqgap1,
Itgb8, Itpkb, Jmjd1c, Kcnh1, Kcnmb3, Kctd2, Khdrbs2, Kif19a, Kif1c, Kif2c, Kif5c, Kif7, Krt9, Krtap4-16, Krtap5-2, Kyat1, Lcn8, Ldhb, Ldlrad1, Leo1, Lhx9, Lipk, Lonrf3, Lpar1, Lpo,
Lpp, Lrba, Lrguk, Lrrc14b, Lrrc37a, Lsamp, Lst1, Ltf, Lyg2, Macrod2, Mad1l1, Map3k19, Map7, Mapk4, Marchf7, Mettl13, Mettl21c, Mff, Mgat4c, Mid1, Mier3, Mlana, Mmp12, Mms22l, Mndal,
Mpo, Mpp2, Msi2, Msmb, Mtcp1, Mtmr1, Myh15, Myo1h, Myo3b, Myot, Naalad2, Nalf1, Nars2, Ncam2, Nckap5, Ncoa3, Ndufs2, Ndufs3, Nedd4l, Nkd1, Nmt1, Nr2f1, Nr3c1, Nrep, Nrl,
Nrn1, Nrxn1, Nt5m, Ntng1, Ntrk2, Nudt7, Oaz3, Odad3, Opcml, Or10h1, Or10h1b, Or10h5, Or1j1, Or1j4, Or2l5, Or2t1, Or2t35, Or5b100, Or5b101, Or5b102, Or5b104, Or5b105, Or5b106, Or5b107, Or5b108,
Or5b109, Or5b111, Or5b112, Or5b113, Or5b3, Or5b96, Or5b97, Or6c1, Or6c1b, Or8k1, Ormdl2, Oxct2a, Oxct2b, Pcdh10, Pcdh9, Pcdhga12, Pcf11, Pcgf2, Pdcd1lg2, Pde11a, Pde2a, Pdzrn3, Pdzrn4, Phactr2, Phactr4,
Phc2, Phldb2, Picalm, Pid1, Piezo2, Pik3cb, Pip5k1b, Pitpnm3, Pkd1, Pknox1, Plcxd3, Plekha5, Plekhh1, Plekhm1, Plppr1, Plppr4, Plscr4, Podn, Polb, Pomt2, Pou5f1, Ppfia3, Ppfia4, Ppm1k, Ppp2ca,
Prkar2b, Prkcsh, Prl, Prr5l, Prrx1, Prss1, Prss2, Prss3, Prxl2a, Psma6, Pstpip2, Ptk2, Ptpn3, R3hdm2, Rab30, Ranbp17, Rapgefl1, Rarres1, Retreg1, Rgs22, Rgs7bp, Rhno1, Rin3, Rnf216, Ror2,
Rtn1, Rubcnl, Ryr1, Saa4, Samd9l, Sarnp, Sass6, Saxo1, Scd2, Scd4, Scmh1, Sec16b, Sec24d, Sel1l2, Sel1l3, Sele, Sema3d, Serpina10, Sertad2, Sgcg, Sgpl1, Sh3pxd2a, Shoc1, Shoc2, Sla,
Slc10a2, Slc10a5, Slc13a4, Slc14a1, Slc17a9, Slc22a14, Slc25a44, Slc25a51, Slc2a6, Slc35g3, Slc36a3, Slc38a1, Slc39a8, Slc41a2, Slc44a5, Slc4a4, Slc4a7, Slc5a12, Slc5a9, Slc8a1, Slitrk5, Smarcad1, Smc1b, Smim11, Snapc4,
Sntb1, Socs2, Sorbs2, Sox17, Sox2, Sox5, Sox6, Spart, Spg7, Sphkap, Spp2, Ssmem1, Ssx2ip, St3gal6, Stard3, Stk32c, Stmnd1, Ston1, Suclg2, Sun5, Surf4, Sybu, Syde1, Syndig1, Syne1,
Synj2, Syt1, Sytl5, Tafa1, Tanc1, Tas2r137, Tbc1d8b, Tbck, Tet1, Thrap3, Thrb, Tktl2, Tlr4, Tmem132b, Tmem132c, Tmem185a, Tmem191, Tmem219, Tmem229a, Tmem50a, Tmem71, Tmem74bos, Tmem9b, Tmtc1, Tnfaip8,
Tnfsf15, Tom1, Tomm34, Tox, Tpd52, Trhde, Trim36, Try10, Try4, Try5, Tslp, Ttc21a, Ttc39a, Ttll1, Tulp3, Tusc1, Txlna, Ubqln1, Ubr4, Ubxn8, Ugt2a2, Unc13c, Usp16, Usp3, Usp35,
Usp38, Usp40, Usp49, Uty, Vezt, Vim, Vps54, Vstm4, Wdr37, Wdr72, Wnt16, Wwc2, Xkr6, Xrn2, Zeb2, Zfand5, Zfp280d, Zfp365, Zfp36l1, Zfp385b, Zfp521, Zfp638, Zfp78, Zfp92, Zfy1,
Zfy2, Zzef1

Transcription factor: Rorb (RAR-related orphan receptor beta)
